Organism: Gallus gallus
Source: Gene Ontology annotations
Aspect: biological process
Evidence codes: IEA electronic annotation

Genes annotated directly (1):
- FOXB1 (forkhead box B1): involved in, IEA

GO term: cell migration in diencephalon
The orderly movement of a cell that will reside in the diencephalon.
Identifier: GO:0061381
Parent terms: is a forebrain cell migration; part of diencephalon development
